Adult Hypophosphatasia (Disorder)
Homo sapiens, Harmonizome dataset DisGeNET Gene-Disease Associations

Link: https://www.disgenet.org/browser/0/1/0/C0268413
Set type: disease
Association: gene-disease associations curated from genetic association studies
Measurement: genetic association by data aggregation from genome-wide association and other genetic association studies

Genes (8):
ALPL, ALPP, ASRGL1, ATRNL1, CCL27, NAT10, PDLIM3, SLPI
